myositis ossificans
Caenorhabditis elegans, Alliance of Genome Resources disease annotations

A myositis that is accompanied by ossification of muscle tissue or bony deposits in the muscles.

Identifier: DOID:668
Synonyms: myisitis ossificans; ossification - muscle
Parent terms: is a myositis
Evidence codes: IEA electronic annotation

Associated genes (1):
- dbl-1 (Protein dbl-1): marker via orthology, IEA based on BMP4 (Hsa)
